positive regulation of protein localization
Drosophila melanogaster, Gene Ontology annotations

Any process that activates or increases the frequency, rate or extent of a protein localization.

Identifier: GO:1903829
Synonyms: positive regulation of cellular protein localisation; positive regulation of cellular protein localization; up regulation of cellular protein localisation; up regulation of cellular protein localization; up-regulation of cellular protein localisation; up-regulation of cellular protein localization
Parent terms: is a regulation of protein localization; is a positive regulation of biological process
Regulates: positively regulates intracellular protein localization
Child terms with annotated genes: positive regulation of protein transport (32); positive regulation of protein localization to chromatin (1); positive regulation of protein localization to nucleus (6); positive regulation of protein localization to spindle pole body (1); positive regulation of protein localization to mitochondrion (3); positive regulation of protein localization to cell periphery (8); positive regulation of protein localization to kinetochore (1); positive regulation of protein localization to membrane (9); positive regulation of protein localization to endoplasmic reticulum (1); positive regulation of protein localization to endosome (2); positive regulation of protein localization to cell surface (3)
Aspect: biological process
Evidence codes: IMP mutant phenotype

Genes annotated directly (1):
- Asap (ArfGAP with SH3 domain, ankyrin repeat and PH domain): involved in, IMP (has end location Golgi apparatus; has input Arf1) PMID:27535433

Further genes annotated to more specific terms (53):
- larp (La related protein)
- Akh (Adipokinetic hormone)
- Mgtor (Megator)
- CG13920 (uncharacterized protein)
- apn (apnoia)
- Rab11 (Rab11)
- Mps1 (Monopolar spindle 1)
- CG32069 (uncharacterized protein)
- Aladin (aladin)
- Tom7 (Translocase of outer membrane 7)
- Klp61F (Kinesin-like protein at 61F)
- sona (sol narae)
- Hip14 (Huntingtin-interacting protein 14)
- spoon (spoonbill)
- S (Star)
- Ttd14 (TRPL translocation defect 14)
- JhI-21 (Juvenile hormone Inducible-21)
- Hrs (Hepatocyte growth factor regulated tyrosine kinase substrate)
- Nup154 (Nucleoporin 154kD)
- AdipoR (Adiponectin receptor)
- Rab1 (Rab1)
- Edem1 (ER degradation enhancer, mannosidase alpha-like 1)
- Akap200 (A kinase anchor protein 200)
- p53 (p53)
- Herc4 (HECT and RLD domain containing E3 ubiquitin ligase 4)
- sdt (stardust)
- Stacl (Stac-like)
- Rep (Rab escort protein)
- Vps35 (Vacuolar protein sorting 35)
- CG13409 (uncharacterized protein)
- wls (wntless)
- smo (smoothened)
- Mer (Merlin)
- Haspin (haspin)
- Klp64D (Kinesin-like protein at 64D)
- Abl (Abl tyrosine kinase)
- Moe (Moesin)
- dor (deep orange)
- Crag (Calmodulin-binding protein related to a Rab3 GDP/GTP exchange protein)
- Rab23 (Rab23)
- Parp1 (Poly-(ADP-ribose) polymerase 1)
- hh (hedgehog)
- unc-104 (uncoordinated-104)
- mop (myopic)
- teq (Tequila)
- rempA (reduced mechanoreceptor potential A)
- tsr (twinstar)
- Nup358 (Nucleoporin 358kD)
- RanBPM (Ran-binding protein M)
- ru (roughoid)
- Sumo (Small ubiquitin like modifier)
- O-fut1 (O-fucosyltransferase 1)
- Lnk (Lnk)
